microRNA set: SLCO1A2
Species: Homo sapiens
Database: miEAA, NPInter mature

microRNAs (19):
hsa-miR-125a-3p, hsa-miR-125b-1-3p, hsa-miR-130b-3p, hsa-miR-136-3p, hsa-miR-147a, hsa-miR-181b-5p, hsa-miR-18a-3p, hsa-miR-2117, hsa-miR-223-3p, hsa-miR-26a-2-3p, hsa-miR-26b-3p, hsa-miR-3149, hsa-miR-345-5p, hsa-miR-4273, hsa-miR-466, hsa-miR-483-3p, hsa-miR-532-3p, hsa-miR-555, hsa-miR-802
